Gene list: LARP1
Species: Homo sapiens
Database: Enrichr library BioPlex 2017
Set type: proteins that physically interact with the named protein or belong to its complex
Resource: http://bioplex.hms.harvard.edu/

Genes (28):
APOBEC3D BHLHA15 DGCR8 ELAVL2 FGF8 GSPT2 H1-1 H1-4 HNRNPA1 HNRNPDL ILF2 LARP1B LUC7L LUC7L2 NIFK NOL12 PPAN PRR11 RPL6 SART3 SNRNP70 STRBP SURF2 TRA2A ZC3H3
ZC3HAV1 ZCRB1 ZFC3H1
